SNORA50C (Homo sapiens): relations recorded in curated interaction databases

SNORA50C interacts with SIRT7 (BioGRID) [PMID 26867678]; TRIM25 (BioGRID) [PMID 29117863].